RVE1 (AT5G17300) (part 5 of 6)
Arabidopsis thaliana, AGRIS AtRegNet

DAP-seq targets, PMID 27203113, continued:
TPPF, AT3G25030, mtLPD2, AT2G23321, VIM1, PKp3, AT4G10620, OTP80, AT1G72790, AT5G02530, SVP, LCR40, PUP2, AT3G57120, AT5G09960, AT1G69030, AT3G22710, OFP13, AT4G08400, AT2G25255, AT3G25790, AT1G35040, AT4G28775, TPR12, AT5G28740,
AT3G46610, AT1G26290, AT3G60790, AT4G37409, AT1G25430, CYP83A1, IQD25, TLP1, NSP5, OPR3, AT3G54210, AT5G52330, AT5G37140, AT1G17400, AT5G28920, AT5G07570, AT5G46040, NAC069, AT1G12790, BGLU28, AGP4, AT3G29633, AT2G14455, AT5G50170, CPK31,
CUC2, AT3G52690, AT5G28690, AT1G26690, AT1G11220, AT4G33467, LBD9, AT3G29255, 5-FCL, AT1G31430, AAC1, AT5G65130, AT3G17920, BCAT3, AT3G08840, AT1G34470, PDLP6, SPL9, MYB85, AT1G44760, AT1G36395, SCRL25, AT1G15620, AT1G16840, AT1G21070,
AT3G11880, AT2G38600, AT5G34450, AT1G55550, CCT, AT4G37690, AT5G38020, AT2G20970, AT3G20015, AT1G10000, RMA2, AT4G13575, AT3G06410, ARA4, AT2G02110, ATMAP4K ALPHA1, AT1G59550, GLK2, pPLAIIIbeta, PA200, AT1G01640, AT3G06450, AT5G24205, AT5G34925, MED32,
AT4G17810, AT2G37070, MFDX2, AT3G15440, AT3G01260, AT2G20740, PBL1, AT1G56400, HEXO1, AT1G43900, GONST1, AT1G21680, AT2G28130, MGP2, AGL66, PPDK, ATSAC1, AT4G26390, ABCA9, AT5G66070, THIC, TMT1, GLR2, AT4G07790, AT4G09462,
MYB32, AT5G39535, AT5G25102, PMR5, MIR394b, AT4G16045, AT2G47390, AT3G08570, AT3G62850, PD1, CID13, PP2-B11, AT3G46086, AT5G22920, RBL7, AT5G11230, AT5G26620, AT1G21930, AT5G25230, AT2G05600, SKP1, AT3G53930, CML11, TED6, AT5G23180,
AT3G06180, AT5G08505, AT5G33406, AT4G05470, AT2G10830, ASL5, UGP2, BPS1, ZFP1, NHL2, AT5G06050, WRKY62, AT4G04300, AT2G37990, AT5G67411, TTL2, AT5G37870, p24beta2, AT1G07615, AT5G10630, AT4G04670, PME1, AT5G34849, HFR1, AT1G65130,
AT2G12557, AT2G22426, SNAP30, AT1G75900, AT4G21310, AT1G36710, AT1G02270, AT4G11990, AT2G32750, AT4G12915, AT3G16280, AT5G06970, AT2G12646, AT4G12980, AT5G49215, AT1G42490, AT4G00390, OTP82, MYA2, RHF2A, AT3G56880, IAA32, AT2G27385, BEH3, AT4G13370,
AT4G19045, AT3G45210, AT5G22600, AT2G33830, AT1G79130, AT5G47360, AT3G54070, BRL1, UGT73D1, AT1G04290, ARO3, AT1G66620, NAC063, AT5G13830, AT4G20200, AT3G27270, AT1G35365, AT5G07322, AT5G46160, AT4G16580, SK5, AT1G68810, AT3G15470, AT2G11650, AT2G13460,
AT2G45685, TMT2, AT1G52857, AT3G15160, AT3G14260, AGL24, BAM1, AT2G23755, AT2G33950, SIZ1, RS31, AT3G30370, AT2G06280, AT3G30852, CLE19, MYB3R-3, WRKY70, AT5G20970, AT1G80040, AT4G14301, GATA13, AT5G37480, AT1G28591, ADS2, AT2G04570,
AT5G35870, AT3G53890, AT1G77660, AT1G53010, BGLU31, AT3G06570, AT1G14600, AT1G10310, AT1G51020, NRPA2, AT4G08630, AT2G07486, AT2G17477, AT1G64270, LSH1, AT1G72890, AT5G37970, AT1G09640, AT4G07662, AT4G33905, AT1G64760, DCP5-L, AT1G12244, AT5G36090, PPD5,
AT4G39955, PRE1, PLL4, AT2G13300, AT2G40110, AT3G29738, PP2-B15, AT2G21580, AT4G01240, AT4G30940, AT2G34910, AT5G62730, LTPG2, AT3G45710, AT3G26590, AT2G33360, AT3G43990, AT1G40083, AT1G56270, AT5G35932, CMPG1, AT5G28664, AT1G29110, DI21, FZR2,
AT5G49530, CYB-1, AT1G30660, AT1G27540, AT2G04820, AT5G01215, AT4G31190, AT2G05935, DELTA-VPE, AT5G02930, AT4G05250, WRKY12, AT4G16892, AT2G42930, AT1G50390, AT5G61570, TCL2, AT3G17410, KAN, AT2G27540, AT5G17280, AT2G27710, AT3G29385, DREB26, AT1G08340,
ENODL12, J20, AT2G12325, AT3G61185, ATPUP20, ZDS, AT5G65340, ProT3, AT3G32895, AT5G48510, emb2444, CRC, AT3G07200, AT5G23100, RHD3, AT5G36210, AT3G16040, AT1G73380, AT3G30147, LBO1, AT5G35605, TCP2, AT1G18735, AT4G32460, AT2G44240,
AT1G56050, CRF12, AT1G02600, P1R1, AT1G65810, AT2G06025, AT4G14610, AT2G41820, AT1G14250, AT2G19825, AT1G08610, CSTF77, ARI8, AT2G13431, TPL, AT2G21465, AT1G52750, CYP83B1, AT1G37035, AT1G19900, AT5G24350, AT5G49860, AT5G41430, AT4G36820, AT2G03810,
AT5G61470, AT1G48980, CLPP5, JMJ14, AT2G37530, scpl17, AP19, AT4G12500, AT5G33715, AT4G36170, XGD1, AT1G75640, AT5G35170, AT1G30200, AT2G11010, AT2G33051, AT3G43358, AT1G54620, DFL1, AT2G36710, AT1G27640, AT2G24870, AT4G15740, AT5G63700, XRI1,
AT5G28662, ATX2, AT2G24170, AT4G31180, PTAC12, AT1G72090, AT2G10226, AT4G07800, AT3G57854, AT3G09975, AT1G01073, MYB27, AT1G06100, AT2G14692, AT5G46460, DiT2.2, AT5G51055, ERF8, AT1G21528, AT5G56980, AT3G15420, RCE1, GSTU15, MMZ1, PRR7,
ARFB1B, SVR1, AT4G11910, ANNAT4, LCR69, AT1G19230, AT5G16500, AT4G17713, ATI2, AT2G43440, MLS, STY1, SK16, SCRL7, ALDH2B4, AT1G48953, MBD3, TPS04, AT1G24733, AT1G53440, SPX1, MYB9, KT5, AT1G02074, SYN3,
AT5G37017, AT3G45910, AT1G11690, DGL, AT1G35740, AT3G52440, AT1G35410, AT2G45161, AT2G14280, AT5G52975, AT5G05200, TAF4, AT1G57700, AT5G34431, AT4G11970, MEK1, AT5G08750, AT1G08120, AT4G12450, AT5G54300, LON3, DEG12, RAC10, AT2G34290, AT3G49490,
AT1G15125, AT2G22880, AT2G03740, emb2738, AT2G34200, AT5G08390, AT1G60520, AT4G33850, HXK2, AT3G24510, AT3G61389, AT4G09565, AT4G13040, AT4G11911, SUVR5, AT3G29740, AT4G19180, AT5G01910, AT4G12740, AT2G19806, AT5G52070, AT3G45252, AT3G42542, AT5G07490, AT4G05590,
AT5G24735, AT2G07530, emb1967, ALY4, AT5G35111, AT4G37240, AT5G39380, GLR1.1, UBC17, COX19-2, GSTU8, SHB1, PP2-A7, AT4G22980, AT4G30760, AT2G36690, AT4G34450, MINE1, AT1G48430, AT3G22260, AT3G43510, AT1G17200, AT1G53950, AT2G17740, AT3G09470,
FAO3, AT5G18720, ATSAC1B, RHL41, DPE2, SBT3.12, AT1G23530, GAE6, AT5G45240, AT5G15008, RAP2.7, DDB1B, AT5G55460, AT5G22560, AT2G23300, AT4G28181, AT4G22170, PIP5K2, AT4G16162, CB5-C, ADA2B, AT2G37520, AT4G03640, NAC042, NTF2A,
AT1G27110, GGT1, CYCD4;1, EDA4, ARPN, GL22, AT5G66607, AT2G31110, TIC110, AT3G01316, AT5G19750, AT5G55340, TRM11, WRKY34, AT5G18460, AT5G60050, EMB3137, AT1G67480, SBE2.2, UBQ10, AT2G28490, IBR3, AT5G28773, AT5G05030, GATA3,
AT4G08034, PTR3, AT1G61750, PLAT2, SUE4, AT1G30830, F8H, NAC044, RABG3B, AT1G76210, AT1G22440, AT3G33011, AT1G36510, AT2G22080, AT1G35120, CPK13, AT2G32200, RABC2A, emb2076, AT4G04601, rps15ae, AT1G66173, TOM20-3, AT3G29130, MRU1,
AT3G10300, AT1G67365, CPK17, ADSS, AT5G23850, AT1G28304, RABA6a, AT5G43420, AT2G33435, PAB4, AT3G47875, CH1, AT3G30245, AT1G71060, APL, AT3G09405, AT2G04720, AT3G42386, AT5G52710, AT1G70870, AT1G68220, AT2G05635, AT4G03824, AT2G40130, PCL1,
AT3G25750, PLA2-DELTA, AZG1, SEC3A, AT3G02840, AT3G47210, FAR7, SRO2, SIP1, GLR3.6, AT4G05430, AT2G43871, AT2G05700, AT4G28450, AT3G27040, AT1G22030, AT5G57650, AT5G43000, AT4G09987, PAD3, AT1G49090, AT2G37435, AGL81, AT5G42565, GTG1,
AT3G20705, AT3G58370, AT4G11440, EXL6, AT1G26790, AT3G28560, SERK4, AT3G45630, NAD-ME1, AT1G18610, AT3G30400, CYP81D5, AT4G22230, AT5G63690, AT5MAT, LHB1B2, PSAE-2, AT3G05860, MBP1, UBC4, RAB7B, THH1, AT2G02440, AT4G18820, AT1G17744,
AT2G01900, CYP707A1, LpxB, AT1G36940, CLE43, LAS1, FER2, GL3, AT4G15630, NF-YC4, AT3G04840, AT5G63180, AT5G48570, AT3G17152, CMT1, ADF5, CYP71A15, AT3G26130, AT5G50140, AT5G45790, UGT84A3, EBS, AT5G14140, HB25, GPAT9,
AT3G27230, CYP71, SCC3, AT3G25840, AT4G32640, TCP11, AT2G17000, AT1G14686, AT5G34945, AT3G27425, AT3G43950, AT4G16195, AT3G62960, AT1G61710, AT5G39240, AT1G44920, DL1B, AT5G54360, AT3G23650, AT2G32320, AT1G60970, NRPB6B, AT3G44640, AT1G74680, RGL1,
AT2G14900, AT2G01330, TPS14, AT1G13940, AT3G54760, MSH5, AT3G62070, ICU2, AT4G02010, AT1G58130, AT2G11720, AT5G44680, AT5G65880, AT1G78720, NACA5, MT2A, AT1G23460, AT5G25310, AT3G19010, WRI1, AT5G02950, AXS1, AT5G20700, AT5G05070, AT5G24775,
CYP96A15, AT1G24570, AT5G13070, AT1G12670, AT4G08895, AT5G38610, AT4G06635, AT4G12410, GSTU11, AT3G49640, AT5G44568, SESA1, AT4G25835, AT3G28810, AT3G32275, MBD9, GH9B6, EXPA15, AT5G47306, SPR1, SPL11, AT4G06642, LCR30, RALFL30, AT3G62570,
AT5G17530, LCR3, AT5G57567, AT2G34010, AT5G63220, GSO2, AT5G24480, AT3G25182, AT3G52302, AT2G28671, ARV1, AT5G24640, AT5G57700, AT2G13450, PIS2, MIF2, LigB, UREF, TPS21, AT1G34281, AT5G26290, TMN6, AT1G31730, AT2G24670, RPL,
HB5, AT1G48440, AT1G64330, PUB12, AT3G55080, SULTR3;5, CID4, AT4G21240, SKP2B, AT5G22730, AT3G10880, AT4G05310, RLK1, TPS10, AT1G13390, AT5G44290, AT3G30388, CYP96A12, AT1G65110, AT5G15110, AT5G59700, AT1G57770, AGAL1, AT5G28053, AT1G16515,
PLA2A, GLR2.5, AT2G27080, SUV2, AT3G48950, AT4G14920, AT5G41110, AT5G35960, AT4G01985, AT1G24290, AT5G35470, AT1G73760, AT2G14910, AT3G13260, AT3G47510, AT5G09910, APRR6, AT2G28590, SNC4, AT2G43500, AT4G26400, AT4G28703, ALP, AT1G75370, SPDS2,
SULTR3;1, AT1G69587, BUD2, AT1G51802, AT3G15810, NET1B, AT3G58310, AT2G27229, AT4G33730, AT5G05570, AT5G24915, AT5G61110, AT5G60760, AT2G35260, AT2G42190, AT5G62830, RABA5a, AT1G45242, AT1G09880, TPR13, RBL3, SCRL4, AT5G14840, UBC31, ARAC1,
AT5G38320, XBAT31, AT1G44810, AT1G16850, PNG1, NHD2, AT4G32700, ATL4, AT3G27180, NAKR1, AT4G07507, AT1G26665, AT1G69572, AT3G25630, AT1G38065, LCR61, CYCD2;1, LCR10, AT3G46585, AT5G26330, AT4G27360, AT5G12270, AT3G46186, AT1G32460, AT5G42825,
AT5G10460, AGD6, AT1G21220, AT2G10260, LTP5, PLC5, AT3G31908, GATL6, ENODL4, AT1G11090, CKX5, RTFL19, AT2G04680, AT3G06170, TRM22, AT1G06090, AT4G03740, AT4G08610, AT5G66658, AT1G67120, AT5G41685, AT5G27970, AT5G36230, AT1G27570, AT3G42920,
PSBP-2, AT5G43401, AT2G19160, AT1G49080, ASL9, CDS2, AT3G15090, AT4G12580, AT2G10520, MAKR4, AT4G06524, TPPD, AT5G22170, AT1G41855, AT5G09940, SUVH3, RRTF1, PDLP3, AT2G27440, AT2G24360, AT5G42420, CYP710A4, AT1G35830, AT3G24535, AT2G15695,
AT1G33880, AT2G19310, APP1, AT5G46900, AT5G25430, CPK16, NUDT16, MIR775, AT1G49570, AT5G05130, AT1G60060, AT4G31620, AT2G34350, AT1G54355, GGT4, AT5G38197, AT5G17840, IAR1, AT4G14370, AT3G22345, AT5G52670, AT3G05460, CGL1, AT3G29784, AT3G17710,
AT4G39520, AT1G44641, RNEE/G, AT1G62181, AT1G12930, AT5G40348, AT1G30700, AT5G42530, AT2G10030, AT4G34950, MYB112, AT1G19690, AT5G16110, AT4G37295, AT1G08105, AT1G09794, AT1G17495, AT4G19400, KCS2, AT5G55055, MEE62, WNK6, ATS3, AT4G24644, SCL14,
FLA17, AT3G61721, AT5G24206, PUR7, AT5G63620, AT4G19360, AT4G23215, AT1G45000, CLV3, iqd33, AT4G37950, HA2, LAC3, AT1G59833, BGLU22, AT4G04580, RIC3, AT5G25850, AT1G62214, AT2G03850, AT3G01345, Fes1B, ABCB7, AT1G73655, AT1G30320,
AT3G58130, BGLU42, AT2G40316, AT3G12640, NUA, AT5G44060, AT2G39040, AT3G10526, AT2G05980, AT5G53590, AT1G45040, ERF14, AT4G18310, AT1G09170, GRF1, MSRB5, AT3G20010, AT1G19620, AT2G40980, AT1G43910, AGL71, AT4G22610, AT4G19190, AT3G50380, AT3G03776,
CYP76C1, AT1G02420, AT1G48080, AT3G23900, AT2G38544, AT1G30590, AT5G36293, SFC, AT2G15740, BPC2, CDA1, AT4G15075, ATSDI1, AMSH1, AT4G29920, AT2G12000, AT3G44006, AT3G56270, WRKY23, AT5G27889, AT5G42170, PROT1, AT3G53668, AT1G47470, AT5G65600,
AT3G01860, AT3G03880, AT5G08230, AT2G04080, AT5G17190, AT3G44240, AT4G37510, MYB45, AT5G11830, MYB56, AT5G61865, AT2G14835, AT5G16740, SOS2, AT1G50720, AT2G45730, AT5G02890, MPK19, AT2G21570, AT2G24791, TSL, FUC95A, LHB1B1, DWF1, AN3,
AT2G41225, AT1G09200, AT5G57170, AT5G11225, MDHAR, YUC8, RLP28, GLP6, NAC053, AT1G75460, AT2G46490, SUS2, AT2G04490, AT5G28491, NAC100, AT5G14880, AT2G21690, AT3G30110, AT5G23970, KTF1, AT3G32043, AT1G68568, AT4G05220, AT5G35100, AT5G25000,
SCL1, TIC, AT1G66235, SUMO2, AT4G22065, AT4G14250, AT1G23410, AT2G01175, AT1G63430, AT2G38350, AT5G54790, AT5G02811, GILP, AT4G19750, NAKR2, SHH2, GRF13, MIR172d, AZG2, AT5G03330, BETA-TIP, AT4G06597, SWEET12, AT4G24480, AT2G19582,
AT1G62790, CYP89A6, FUT4, YUC2, AT3G46490, CIPK23, AT2G36700, ERF3, AT1G52618, AT5G24880, UBC10, AT3G13070, MTR4, IRX12, AT5G38005, AT3G32940, AT2G30105, AT2G21235, SCL30A, AT1G05040, AT5G38920, AT3G44262, MYB84, AT5G62030, MMT,
PEX1, DIN10, emb1441, AT5G36960, RALFL26, AT2G18630, AT1G69400, MEE66, BS1, AST56, AT2G40815, EXO70H3, AT3G45095, SLAH4, AT4G07550, AT1G33320, AT1G75880, AT1G56553, AT3G09032, AT2G26090, ATCOAE, AT5G41800, BETA-OHASE 1, AT5G15140, TLP7,
AT3G25080, AT2G16010, AT5G43540, AT5G24580, scpl28, FLN1, AT1G70390, AT1G18830, GAD2, AT2G35080, AT4G22190, RL4, ACA9, MYB62, AT3G31317, AT4G13650, MAF4, AT1G67455, Hsp81.4, AT2G22955, AT3G29830, AT1G32720, AT1G68552, AT5G25500, PAE1,
AT2G28020, AT1G35735, YUC3, AT1G07970, A/N-InvD, AT5G05090, AT2G05090, AT3G23360, AT5G22960, WRKY58, AT1G58460, AT4G33040, AT1G15757, CPK30, NADP-ME2, PHT1;3, AT2G21520, AT5G11930, AT5G39110, AT4G16563, AT4G23340, AT3G45840, AT3G43490, AG, AT3G21945,
AT2G03250, GRF5, AT3G42712, AT5G20170, AT2G16620, AT2G45750, AT1G04360, PIN5, SMG7, AT2G26100, AT2G06285, AT1G68580, La1, AT3G52960, AT1G61930, emb2734, AT2G15940, G18E, HMG1, AT3G62490, EMB2768, AT1G23350, ABCC14, AT1G08985, AT2G25950,
RecQl3, AT1G62045, AT1G54775, AT2G24110, MIR169b, AT5G57040, TIP, AT4G12890, EML4, AT1G21060, AT5G38396, AT2G18970, AT3G03290, AT4G35170, Cpn60beta3, AT4G23360, AT5G12410, AT2G06930, PK1B, NHL1, TRM30, AT1G54010, AT2G46420, SPK1, GC6,
AT2G47640, AT3G43657, AT3G14075, AT1G16960, AT3G16310, AT1G66870, TSF, AT3G05080, AT4G13968, HMGB6, AT1G45165, AT3G33070, AT5G59410, MBD12, AT5G04090, JAZ3, RDM1, PRP2, LSM8, TOPP3, UTR1, AT5G42323, AT3G48745, AT3G24490, AT3G01327,
DL1E, SPA4, CYP705A5, AT1G66810, AT3G17350, AT2G25530, KRP2, AT4G21216, AT5G41460, ARV2, ACA7, AAE15, AT1G34570, AT2G05420, AT2G40310, AT3G26511, AT1G71110, AT5G17080, AT2G16225, AT2G26267, AT3G30760, AT1G51790, AT1G44010, AT4G21640, MIR164b,
TOP3A, DAZ2, AT4G15150, ARI3, FLS2, AT1G56020, AT1G63300, AT4G03470, AT1G78750, AT1G10140, AT3G62080, AT1G01490, AT3G06545, GSTL3, AT5G14360, NLP7, AT3G42433, SUB1, LEJ1, AT2G37670, RBE, AT3G19850, MIR828, AT1G55830, GID1C,
AT1G73940, AT1G09250, PIP2;5, AT4G25250, AT4G26280, OPT4, AP2, UGT73C1, AT5G63740, AT3G13433, AT1G76892, AT5G36005, RFC3, AT1G50570, NAC071, AGL6, AT5G35356, AT2G34970, AT2G02190, FIO1, AT5G39540, CHX10, AT4G32060, AT5G45780, QUA3,
AT5G16430, AT1G33940, HB-3, AT3G10015, AT5G56610, AT2G31860, AT1G42300, AT1G21475, AT1G76330, LBD16, RER1B, IAA33, AT2G31670, AT4G30790, AT5G17500, AT5G08300, MES11, AT1G73860, CPNIFS, AT4G29930, AT5G39205, AT1G65875, NF-YA8, FUS9, AT2G47870,
SAG24, AT1G29520, AT4G36370, AT1G22670, AT5G60390, TCP14, AT5G37710, AT1G65352, AT4G03730, AT2G25560, AT2G05690, AT1G55170, ABCI11, AT1G53200, BETA-VPE, RAV1, AT5G52020, AT2G20210, GrxC5, AT3G42660, AT5G64880, AT5G33280, HOS3-1, AT2G05390, AT1G11810,
AT5G52390, AT2G39750, AT3G45820, RIN3, CYP78A5, CBSX3, CXXS1, ABCB22, AT1G37162, NLA, AT5G61120, AT2G39590, AT3G20800, GYRB1, AT1G69790, AT5G33436, AT3G08620, AT5G43410, AT2G12330, WLIM2a, AT2G30430, AT1G04210, ABCA8, AT4G29250, EDA40,
TRM9, NIT4, AT4G35820, AT1G57830, SKIP1, SAG29, AT1G68570, AT1G01725, AT5G16330, AT5G64590, APG8A, WPP3, NAC090, AT5G02025, AT3G50337, MAP2B, TRM25, CSTF64, RCA, AT2G46170, SNRK2-8, BIO1, AT5G11130, AT3G51120, MPK18,
ENODL14, AOC1, AT1G10900, CID6, TPPG, AT3G30145, B70, LCR68, GPAT3, AT4G10200, AT5G09780, LACS1, MYB22, CYCT1;3, AT5G53048, AT5G33350, AT5G67620, AT3G13594, AT5G49260, GUN1, AT5G35698, CLO4, PAR2, cwINV6, AT1G43835,
AT5G49420, AT1G14960, AT5G26617, AT5G52272, AT1G63730, AT2G45340, AIB, AT1G58265, AT3G01160, AT2G07212, DCL2, CRT3, AT2G36695, AT5G26130, AT3G19000, AT4G35070, AT4G24530, ACOS5, AT5G67290, AT2G13146, SMZ, AT1G65720, HS1, AT4G10160, AT5G55893,
AT1G19960, AT4G09670, AT3G04990, AT4G20920, AT1G50340, AT1G24050, CHR38, AAP1, AT1G29570, AT1G10682, AT2G02490, AT3G55795, ABCF2, WRKY10, AT3G54060, DGAT3, ALB3, ERF6, AT4G35785, AT5G55056, ERD6, AT2G40530, SLAH3, AT1G26410, AT3G56160,
AT2G33320, SKdZeta, AT3G14840, AT5G29602, RLT2, DGK3, NIT1, MYB4, AT3G50010, AT1G73600, TT4, ATMYC1, WRKY35, AT1G79910, PLL1, AT5G52355, IRE, PUB38, AT2G11345, KAO2, AT5G25615, AT5G53770, AT4G30150, AT1G36250, ATG18B,
WOL, AT2G10020, AT3G17155, PIRL8, AT1G48230, XYP1, AT1G47900, AT3G50140, AT3G53250, AT5G53815, LTP3, ACDO1, AT4G03580, AT5G40810, AGL55, AT1G26460, GGR, AT3G63340, AT1G70200, AT2G22750, AT5G27160, AT1G60000, AT5G39920, AT2G28510, AT1G78170,
AT3G26539, MS2, MBD10, AT4G01090, AT4G15720, AT1G30140, AT2G46662, AT1G78995, AT5G35540, GLY3, AT1G27690, EID1, AT5G22470, ROPGEF1, AT2G22210, MCM2, AT1G35242, AT1G14390, AT1G27040, MUB6, AT5G13600, PFD3, AT3G60961, TWN2, AT1G73630,
AT4G08345, AT1G21810, AT1G58220, AT2G13706, MYB98, AT5G42760, AT1G66220, AT1G52110, TES, PES1, AAP7, CLC-F, BGLU36, AT1G59725, AT3G03960, CYP96A11, TBL41, AT3G13800, AT2G33300, HT1, AT2G04290, APK2B, EDA10, AT2G20613, AT5G36925,
AT3G28590, AT4G37480, FKBP12, AT4G35690, AT2G09890, RLP18, AT4G00695, AT3G51720, AT3G51450, AT3G54130, TYRDC, AT1G54850, MTM1, AT5G41540, MPK12, AT1G52840, AT2G23820, AT3G42945, AT3G61678, AT5G24050, AT1G14010, AT5G06560, MIR850, AT5G50460, B120,
AT5G26912, AT3G23970, AT2G04845, CYCD3;2, AT4G08151, AT4G10300, AT2G16270, AT5G23370, UMAMIT11, TPS03, AT3G43280, AT5G37470, AT2G33520, AT3G49440, CEL5, ALDH2C4, CYP72A14, AT2G25330, AT3G51325, AT4G16550, AGL8, AT5G35930, SADHU5-1, AT5G10650, AT1G61795,
AT3G23310, ABCB3, AT1G79120, RFC1, AT4G24290, AT5G62290, ISA1, AT2G21560, AT4G24977, MAG2, FACT, AT3G42727, MIR172b, VPS2.1, AT2G29370, AT3G42400, AT5G28253, PYR6, ABCB16, AVA-P2, GGH1, PUB18, AT1G35183, AT1G20910, CYP702A2,
AT4G37220, PR-1-LIKE, SCL30, SARK, NIP4;2, AT4G26255, GDU2, AT1G62520, AT2G43795, PEX11A, AT2G07570, AT1G47885, AT2G01130, AT1G66820, AT4G26670, LAP1, AT2G12650, AT5G48800, AT2G36370, KNAT2, AT5G10190, AT2G23440, AT5G09755, AT1G69580, GB2,
AT3G29648, AT1G35333, AT1G32600, AGK2, ELF5A-1, AT5G22850, AT2G30780, ABI2, AT1G14710, AT3G02880, TPP2, AT2G35680, AT1G31950, AT4G39630, CYP96A8, BGAL16, GFA2, AT5G10990, AT3G16750, AT3G47680, AT1G71480, AT4G31790, MDAR1, AT2G18245, AT5G60945,
AT3G24760, AT1G28160, ACS6, SPS1, AT3G26490, AT5G37170, AT5G53905, TRM27, CRY2, MPK16, AT1G41790, AT1G55152, ZKT, AT5G18800, AT1G31780, PLDALPHA2, AT3G09540, AT5G26110, CDC48, AT2G30000, PUX2, EXPA2, AT3G45770, AT1G21651, AT2G10611,
TGG1, XTH29, MIR862, DUF8, AT4G13495, AT2G03860, AT3G18250, AT4G16500, AT2G01310, PDF1, AT5G18610, AT1G29179, NOL, AT4G33890, EMB1025, XIA, AT1G49850, AT5G32460, AT4G17560, AT3G42250, AT3G20555, AT2G13895, UBC37, AT1G30540, AT3G45245,
AT1G64618, AT5G28605, AT5G16610, AT5G26080, ACBP4, RAP2.6, AT2G46915, MYB118, LRX1, AT3G26782, AT5G53920, AT1G20823, BSMT1, PYL11, LSU2, AT1G31245, AT2G36780, PHB3, ZIP10, PIF7, AT4G18422, KNAT1, AT2G30020, AT5G53880, AT1G13850,
PUR4, DWF4, AT1G19840, MYR2, AT5G44585, FT, AT2G06840, ICK3, AT5G37240, AT4G03292, AT1G17360, KNAT4, AT5G23830, PEL1, AT1G57570, AT5G13100, AT2G04750, AT1G75388, WNK5, AT3G46400, AT4G19985, AT2G36470, AT3G09360, FBH4, SCPL32,
AT4G29548, AT2G33280, AT5G04780, AT1G05577, AT5G59000, AT2G19050, AT3G42200, CCH, AT1G63840, AT2G41475, Cand3, AT5G08720, AT5G11610, UBC2, AT4G34320, CKS2, NAC089, AT1G55650, AT1G13670, AT4G27810, AT3G26134, HIPP25, AT5G36160, ALAAT2, FTSZ2-2,
SEP1, AT2G10480, AT4G21213, PCR11, AT2G22160, GDU5, AT3G15518, HAF01, AT1G69140, AT4G04407, ARR7, AT1G07660, AT3G46380, AT5G02460, TPR2, AT5G33422, AT2G21340, scpl14, AT1G33460, VPS45, SOB5, AT3G27910, AT1G02890, AT5G48515, AT1G74870,
AT1G50020, AT5G57655, PROPEP6, BOP1, PDK, AT2G20110, PGRL1B, AT5G06270, CNGC5, GPAT8, PKS1, EBF1, AT5G54700, NUDX14, AT2G32970, AT5G60142, AT1G45063, BAM4, ELIP1, AT5G22780, AT1G65550, SWEET16, LOL1, SNF7.2, AT5G44910,
AT3G22970, AT5G11940, AT5G39230, AT5G18220, ICDH, AT5G23405, LCR1, AT3G46370, AT3G10780, AT3G43832, CYP59, BZIP34, AT5G45275, MYB3R2, AT5G50940, AT5G60370, AT2G32850, AT1G31983, AT3G07280, AT2G20595, AT5G61280, SIGC, AT1G06070, AT5G49400, AT5G28469,
RbcX1, PAP13, MAN1, AT2G21020, AT3G46320, PBCP, AT4G15775, LCR5, PUM14, AT1G36915, AT1G35050, CYP89A9, AT3G54290, BPC4, AT5G66950, AT5G02080, XTH28, AT1G48810, AT1G34500, AT4G19550, AT5G28056, AT4G08460, AT1G23170, AT5G06480, LCR39,
CXE16, AT1G52510, AT5G26700, GLR2.2, AT1G66480, AT1G67750, AT1G12669, AT2G44925, AT1G69828, AT4G08336, AT2G35730, AT2G38510, emb1129, UBQ14, AT2G14850, AT4G12790, AT4G08330, AT2G02498, ABCB11, AT5G60680, AT2G31520, BEE3, RAB7A, AT5G45200, AT3G53980,
PLDBETA1, AT2G40560, AT5G56452, LECRKA4.2, AT2G14770, AT4G32160, EMB2763, AT3G45500, AT1G24220, NF-YA7, AT2G22730, AT1G26920, AT4G18530, AT1G60730, SCN1, AT5G40470, AT5G54980, AT3G15700, AT3G10130, MTHFR2, TZP, AT2G46300, AT5G54410, AT2G24205, AT2G23900,
SIP2;1, AT4G10890, WRKY17, AT2G03930, AT2G25697, ECT4, NF-YC5, AT4G33625, PATL2, UNE11, CHX15, BGLU9, AT2G45135, OZF1, AT5G01790, AT1G44820, AT1G52860, AT5G54620, AT1G24159, AT1G21630, AT3G49630, AT1G23470, MYB15, UNE12, ATHM2,
AT4G10490, AT5G65533, AT1G47940, AT3G21985, AT5G43570, AT3G28410, AT5G03640, AT4G08830, AT2G06235, AT1G74510, CRCK1, AT1G64890, AT3G47800, AT2G40650, LAX1, AT1G55690, AT2G30160, AT5G37880, AT1G80570, AT5G53830, AT4G24070, AT5G08010, GORK, AT1G36420, AT5G36226,
AT3G62988, AT3G59750, MC6, AT3G18773, GH9B13, HAC2, AT2G02670, MYR1, AGP16, AT1G11185, AT5G18940, CYP71A25, AT5G33405, AST91, AT2G45390, ATS1, AT2G10256, AT1G80510, AT1G62301, AT3G20870, AT1G29100, NTT, AT3G25716, AT1G60400, SLP2,
AT1G20760, AT3G42924, AT1G68940, AT4G11270, AT5G17070, AT3G49480, CYP96A4, AT4G27652, AT1G04830, AT5G19100, SCAMP5, AT1G02710, AT3G30705, AGO9, AT5G22870, MIR405a, AT4G23490, AT5G03350, AT2G03565, FER4, YUC6, PHYE, AT3G52870, AT1G45100, AT1G53625,
AT3G23870, AT2G15765, AT2G22145, TRI, AT5G35688, AT4G10390, FP6, AT4G17830, AT5G28672, AT5G16380, AT4G26095, NAC074, AT4G28920, AT5G19490, RSZ21, IDL5, AT5G03930, LAC1, AT1G51810, AT4G19760, U2.6, AT4G07496, CYP84A4, AT3G22980, PRP40A,
CTF7, AT2G41000, AT3G56540, AT1G31900, GATA11, AT4G08872, AT4G35110, AT4G22580, AT4G12290, CFIM-25, INP1, ABCB19, AT1G44140, AGL80, CYP79B3, AT3G33575, AT5G49000, AT3G47100, AT1G52310, AT5G27480, GATA5, WRKY40, AT3G23085, PLE, RER1,
AT1G10610, AT3G59845, ACBP5, AT4G07786, AT3G12620, CSLD2, AT5G01890, AGL46, AT2G02515, AT4G14305, RNR1, AT1G58150, PKP-BETA1, HVA22F, HSC70-1, NRPB2, TBL11, AT3G06530, PUB23, TMT3, AT5G04880, ERF53, AT1G76920, AT1G63130, LEA14,
AT2G12540, NRT1:2, AT3G45480, AT4G32378, AT3G53580, AT5G40790, AT4G02489, AT5G38100, AT3G62529, AT5G26300, AT1G61667, AT3G61160, AT1G69818, AT3G18230, CSP3, AT2G21380, AT1G67820, AT3G13120, MIR869, MAC3A, MIR399e, WRKY29, AT5G20080, AT4G12830, GSR 1,
AT5G26630, TIM44-2, AGO1, CPSRP54, AT3G42850, AT4G04000, AT5G47390, AT1G36520, AT3G18790, IAA20, STT3B, AT1G14160, CHR23, AT3G05440, AT3G28370, DAD2, AT3G23940, FLA5, AT2G05087, AT5G58950, AT4G08240, MIR396b, LOH1, MIOX5, AT4G05580,
AT3G62550, AT2G26210, AT5G35200, AT1G67250, AT2G15120, AT5G27340, IQD16, SnRK1.3, AT5G53710, AT3G57350, AT5G05600, AT3G26910, AT3G03440, ARF11, LCR44, AT3G06670, MCM5, MLH3, AT3G27906, AT3G15290, PME3, AT5G24879, AT1G24140, AT1G35513, AT5G08360,
BZIP25, AT3G10060, FRO8, AT3G60110, TAFII59, AT3G24040, AT5G52150, AT1G22630, AT4G02750, AT1G77405, AT3G15450, AT1G72420, AT4G05490, AT3G07180, EPF1, SCPL11, AT1G24577, AT3G10970, AT5G33410, AT2G18770, scpl21, CARAB-AK-LYS, AT5G27850, AT1G77910, GRF9,
AT1G67720, AT1G06360, AT3G24670, AT1G28070, HIPP20, AT1G56310, AT2G22960, AT4G05071, AT3G43828, AT2G24945, AT5G41330, AT1G19394, AT2G13490, CKX2, NADK1, AT3G43610, AT1G54740, AT3G48180, AT3G29515, ATTPPA, NIP1, EMB2754, AT3G28350, HKT1, AT2G34890,
AT1G30240, AT3G45310, AT1G52710, AT2G19320, NUP1, THI2.1, BGLU1, AT1G09176, AT4G36515, PSK1, IAA16, AT5G42405, ANAC087, AT1G51930, AT5G44020, PIP5K3, AT3G44450, POL, MIR779, AT1G36220, AT3G56408, TKL, AT1G61600, AT1G33330, AT1G76400,
AT5G09510, AT3G18950, AT4G25225, AT5G26160, AT2G10460, RPM1, AT3G22961, AT1G49830, PP2-A2, AT3G45560, HB34, AT3G03826, AT5G23650, GDPD3, AT4G14160, GATA20, AT3G29820, NDL3, AT3G25120, AT5G28190, MC4, AT5G56520, AT2G40765, ZF1, XT2,
AT3G23530, EDM2, ACT3, AT5G53110, AT3G29755, AT3G23145, AT2G14990, ALDH5F1, NUDT7, AT3G29791, PLIM2a, AT1G03340, PDE327, AT3G42770, AT5G28929, AGL62, AT5G53840, VHA-A2, SEC15B, AT5G16070, AT4G20310, AT1G47810, AT3G24640, AT5G23510, ATL15,
AT1G25240, UBP1A, AT5G33428, AT3G56891, AT2G05050, IPT2, AT4G10190, AT5G36920, AT2G07180, SERK5, CYP705A19, AT5G37150, BIM1, AT5G40750, GSL1, AT2G06420, AT5G09225, AT5G49610, AT5G10750, PHO1;H1, AT3G45230, CRK8, AT2G14440, AT4G32560, AT4G08039,
AT3G62870, AT2G16190, ATB BETA, CYP71A19, SDH8, AT4G38660, AT3G29000, AT4G03590, ROC5, PR5, AT1G43624, SDG16, AT3G11580, AT5G50880, AT2G37700, AT5G12070, AT5G52010, ZAT7, AT3G07690, AT1G59780, AT2G40570, AT2G07521, AT1G71350, AT5G02210, HB53,
AT1G60230, FLA18, AT5G35690, AT1G19210, AT1G58420, AT1G53110, CDS4, AT3G01880, AT5G35945, CYP71B7, AT3G23170, AT5G15725, BBX27, AT2G18180, AT5G11000, AT2G37220, AT1G73170, AT5G33370, CBL9, LSU4, AT3G44093, XYL4, AT2G40925, AT3G42980, AT2G12083,
AT5G49015, AT3G58030, CYP702A5, AT1G68730, AT5G24570, AT5G44090, CEV1, MIR777, AT2G37880, AT5G33380, AT1G01670, AT3G08020, AT1G28710, AT3G33565, AT4G27720, AT2G14630, ZCF125, AT4G15670, MTA, AT1G63640, AT2G21430, AT3G27700, CDC2, AT3G02430, MYB86
